Set: regulation of D-glucose import
Species: Homo sapiens
Database: Harmonizome dataset GO Biological Process Annotations 2025
Link: http://amigo.geneontology.org/amigo/term/GO:0046324
Set type: biological process
Association: gene-biological process associations from curated gene annotations
Measurement: association by literature curation

Genes (37):
RTN2, PEA15, PRKCI, IRS1, SELENOS, PTRH2, ADIPOQ, INS, ITLN1, CLTCL1, GSK3A, AKT1, C1QTNF12, OSBPL8, ENPP1, PLA2G1B, OCLN, SORBS1, IRS2, FGF21, FGF19, CREBL2, RHOQ, ERFE, IGF1,
CAPN10, PRKAG2, APPL1, INSR, LEP, ARPP19, GRB10, AKT2, PTPN11, PIK3R1, APPL2, PID1
